cellular response to lipopolysaccharide
Homo sapiens, Harmonizome dataset GO Biological Process Annotations 2015

Any process that results in a change in state or activity of a cell (in terms of movement, secretion, enzyme production, gene expression, etc.) as a result of a lipopolysaccharide stimulus; lipopolysaccharide is a major component of the cell wall of gram-negative bacteria. (Gene Ontology, GO_0071222)

Link: http://amigo.geneontology.org/amigo/term/GO:0071222
Set type: biological process

Genes (87):
- SHPK (sedoheptulokinase)
- IFNG (interferon gamma)
- CDC73 (cell division cycle 73)
- SELENOS (selenoprotein S)
- CEBPE (CCAAT enhancer binding protein epsilon)
- AXL (AXL receptor tyrosine kinase)
- SERPINE1 (serpin family E member 1)
- TNIP2 (TNFAIP3 interacting protein 2)
- ABCA1 (ATP binding cassette subfamily A member 1)
- NR1H3 (nuclear receptor subfamily 1 group H member 3)
- IL6 (interleukin 6)
- LILRB1 (leukocyte immunoglobulin like receptor B1)
- LCN2 (lipocalin 2)
- NR1D1 (nuclear receptor subfamily 1 group D member 1)
- ARG1 (arginase 1)
- ADAM9 (ADAM metallopeptidase domain 9)
- NFKBIB (NFKB inhibitor beta)
- CXCL16 (C-X-C motif chemokine ligand 16)
- SGMS1 (sphingomyelin synthase 1)
- TSPO (translocator protein)
- CYP11A1 (cytochrome P450 family 11 subfamily A member 1)
- TLR4 (toll like receptor 4)
- RELA (RELA proto-oncogene, NF-kB subunit)
- PDE4B (phosphodiesterase 4B)
- ACOD1 (aconitate decarboxylase 1)
- CCR5 (C-C motif chemokine receptor 5)
- CACTIN (cactin, spliceosome C complex subunit)
- EDNRB (endothelin receptor type B)
- MAPK9 (mitogen-activated protein kinase 9)
- IRF8 (interferon regulatory factor 8)
- TNFAIP3 (TNF alpha induced protein 3)
- NFKB1 (nuclear factor kappa B subunit 1)
- ASS1 (argininosuccinate synthase 1)
- TLR5 (toll like receptor 5)
- MRC1 (mannose receptor C-type 1)
- CCL20 (C-C motif chemokine ligand 20)
- STAR (steroidogenic acute regulatory protein)
- PAF1 (PAF1 component of Paf1/RNA polymerase II complex)
- CYP17A1 (cytochrome P450 family 17 subfamily A member 1)
- NLRP3 (NLR family pyrin domain containing 3)
- WNT5A (Wnt family member 5A)
- SPON2 (spondin 2)
- IL10 (interleukin 10)
- MEF2C (myocyte enhancer factor 2C)
- NFKBIL1 (NFKB inhibitor like 1)
- CSF2 (colony stimulating factor 2)
- CTR9 (CTR9 component of Paf1/RNA polymerase II complex)
- IL12B (interleukin 12B)
- PLSCR3 (phospholipid scramblase 3)
- SRC (SRC proto-oncogene, non-receptor tyrosine kinase)
- CD36 (CD36 molecule (CD36 blood group))
- ABL1 (ABL proto-oncogene 1, non-receptor tyrosine kinase)
- ANKRD1 (ankyrin repeat domain 1)
- RARA (retinoic acid receptor alpha)
- GSTP1 (glutathione S-transferase pi 1)
- CXCL10 (C-X-C motif chemokine ligand 10)
- GFI1 (growth factor independent 1 transcriptional repressor)
- TNFSF4 (TNF superfamily member 4)
- PYCARD (PYD and CARD domain containing)
- LBP (lipopolysaccharide binding protein)
- TRAF6 (TNF receptor associated factor 6)
- ICAM1 (intercellular adhesion molecule 1)
- PDE4D (phosphodiesterase 4D)
- CAMP (cathelicidin antimicrobial peptide)
- CSF3 (colony stimulating factor 3)
- MAPK8 (mitogen-activated protein kinase 8)
- TNFRSF1B (TNF receptor superfamily member 1B)
- DAB2IP (DAB2 interacting protein)
- LITAF (lipopolysaccharide induced TNF factor)
- HMGB2 (high mobility group box 2)
- TNIP3 (TNFAIP3 interacting protein 3)
- GBP2 (guanylate binding protein 2)
- CMPK2 (cytidine/uridine monophosphate kinase 2)
- MAPK14 (mitogen-activated protein kinase 14)
- PLSCR4 (phospholipid scramblase 4)
- CXCL8 (C-X-C motif chemokine ligand 8)
- IL24 (interleukin 24)
- CD180 (CD180 molecule)
- CD86 (CD86 molecule)
- ZC3H12A (zinc finger CCCH-type containing 12A)
- CD14 (CD14 molecule)
- CX3CR1 (C-X3-C motif chemokine receptor 1)
- AICDA (activation induced cytidine deaminase)
- XBP1 (X-box binding protein 1)
- NOS2 (nitric oxide synthase 2)
- CD40 (CD40 molecule)
- CCL2 (C-C motif chemokine ligand 2)
